purine nucleotide biosynthetic process
Dictyostelium discoideum, Gene Ontology annotations

The chemical reactions and pathways resulting in the formation of a purine nucleotide, a compound consisting of nucleoside (a purine base linked to a deoxyribose or ribose sugar) esterified with a phosphate group at either the 3' or 5'-hydroxyl group of the sugar.

Identifier: GO:0006164
Synonyms: purine nucleotide anabolism; purine nucleotide biosynthesis; purine nucleotide formation; purine nucleotide synthesis
Parent terms: is a purine nucleotide metabolic process; is a nucleotide biosynthetic process; is a purine-containing compound biosynthetic process
Child terms with annotated genes: NADP+ biosynthetic process (2); purine ribonucleotide biosynthetic process (35); purine deoxyribonucleotide biosynthetic process (3); NAD+ biosynthetic process (7); purine nucleotide salvage (7)
Aspect: biological process
Evidence codes: IBA biological aspect of ancestor; IEA electronic annotation; ISS sequence or structural similarity

Genes annotated directly (9):
- guaA (GMP synthetase): involved in, IEA
- guaB (IMP dehydrogenase): involved in, IEA
- purA (adenylosuccinate synthetase): acts upstream of or within, ISS PMID:1989999 | involved in, IEA
- purB (adenylosuccinate lyase): acts upstream of or within, ISS
- purC/E (phosphoribosylaminoimidazole carboxylase): involved in, IEA
- purF (phosphoribosylpyrophosphate amidotransferase): acts upstream of or within, ISS | involved in, ISS; IBA
- purH (AICAR transformylase / IMP cyclohydrolase): acts upstream of or within, ISS | involved in, IEA
- purL (phosphoribosylformylglycinamide synthase): acts upstream of or within, ISS | involved in, IBA
- purN (phosphoribosylglycinamide formyltransferase): acts upstream of or within, ISS

Genes annotated directly: involved in, IBA (4):
prsC purD prsA prsB

Further genes annotated to more specific terms (35):
DDB_G0272224, adk, ndkC-2, atp1, atp5C1, kmo, ndkM, DDB_G0283015, nadsyn1, DDB_G0292442, gcA, acrA, DDB_G0287985, atp5O, DDB_G0268360, DDB_G0288757, sgcA, hprT, naprt, haao, amdA, atp5e, acaA, atp9, atp5b,
atp5D, snfA, ndkC-1, aprt, dak, kynu, adkA, gmkA, qprt, atp6
